Organism: Homo sapiens
Source: Enrichr library GWAS Catalog 2025
Set type: genes mapped to variants associated with a trait
Resource: https://www.ebi.ac.uk/gwas

Genes (9):
- ZNF672 (zinc finger protein 672)
- PALM2AKAP2 (PALM2 and AKAP2 fusion)
- MSI2 (musashi RNA binding protein 2)
- DTNB (dystrobrevin beta)
- PGBD2 (piggyBac transposable element derived 2)
- TMEM130 (transmembrane protein 130)
- ZNF692 (zinc finger protein 692)
- ASXL2 (ASXL transcriptional regulator 2)
- AKAP1 (A-kinase anchoring protein 1)

Set: DECREASED LOW CONTRAST LETTER ACUITY IN MS
